Organism: Homo sapiens
Source: miEAA, NPInter mature

microRNAs (8):
- hsa-miR-1207-3p
- hsa-miR-1225-3p
- hsa-miR-132-3p
- hsa-miR-212-3p
- hsa-miR-3115
- hsa-miR-4308
- hsa-miR-455-3p
- hsa-miR-601

microRNA set: RBM38
